SLC22A18AS
Homo sapiens, miEAA, miRTarBase mature

microRNAs (5):
- hsa-miR-1250-5p
- hsa-miR-3977
- hsa-miR-4783-5p
- hsa-miR-6737-3p
- hsa-miR-8485
